neuron fate commitment
Xenopus laevis, Gene Ontology annotations

The process in which the developmental fate of a cell becomes restricted such that it will develop into a neuron.

Identifier: GO:0048663
Synonyms: neuron lineage restriction; neuronal lineage restriction
Parent terms: is a cell fate commitment; part of neuron differentiation
Child terms with annotated genes: photoreceptor cell fate commitment (2); neuron fate specification (10); ventral spinal cord interneuron fate commitment (3)
Aspect: biological process
Evidence codes: IMP mutant phenotype; ISS sequence or structural similarity; TAS traceable author statement

Genes annotated directly (5):
- ascl1.L (achaete-scute family bHLH transcription factor 1 L homeolog): acts upstream of or within, ISS
- atoh7.S (atonal bHLH transcription factor 7 S homeolog): acts upstream of or within, TAS PMID:15901663
- ctnnb1.S (catenin beta 1 S homeolog): acts upstream of or within, IMP PMID:16854977
- id2.L (inhibitor of DNA binding 2 L homeolog): acts upstream of, ISS
- id2.S (inhibitor of DNA binding 2 S homeolog): acts upstream of, ISS

Further genes annotated to more specific terms (13):
ventx2.2.L mnx1.S crx.L ventx2.S ventx2.2.S isl1.S mnx1.L isl2.S ventx2.L isl2.L foxn4.S dlx2.L crx.S
